Set: PMC3070553__F11
Species: Homo sapiens
Database: Harmonizome dataset PFOCR Pathway Figure Associations 2023
Description: Signaling modules identified by correlational analysis of end points (Pathway Figure Optical Character Recognition, )
Study: PMC3070553
Link: https://pfocr.wikipathways.org/figures/PMC3070553__F11.html
Set type: pathway

Genes (12):
BAD, CDH5, EGFR, ERBB2, GAB1, GSK3A, MARCKS, PIAS3, PTEN, SMAD2, SRC, STAT3
